Organism: Homo sapiens
Source: DGIdb

Targets (7):
- AR (androgen receptor): DTC
- NFKB1 (nuclear factor kappa B subunit 1): DTC
- NFKB2 (nuclear factor kappa B subunit 2): DTC
- RAB9A (RAB9A, member RAS oncogene family): DTC
- RELA (RELA proto-oncogene, NF-kB subunit): DTC
- SMN1 (survival of motor neuron 1, telomeric): DTC
- SMN2 (survival of motor neuron 2, centromeric): DTC

Compound: FRENTIZOLE
